Set: appl2
Organism: Homo sapiens
Source: Harmonizome dataset GeneRIF Biological Term Annotations
Set type: biological term
Association: gene-biological term associations from literature-supported statements describing functions of genes
Measurement: association by literature curation
adaptor protein, phosphotyrosine interaction, PH domain and leucine zipper containing 2. The protein encoded by this gene is one of two effectors of the small GTPase RAB5A/Rab5, which are involved in a signal transduction pathway. Both effectors contain an N-terminal Bin/Amphiphysin/Rvs (BAR) domain, a central pleckstrin homology (PH) domain, and a C-terminal phosphotyrosine binding (PTB) domain, and they bind the Rab5 through the BAR domain. They are associated with endosomal membranes and can be translocated to the nucleus in response to the EGF stimulus. They interact with the NuRD/MeCP1 complex (nucleosome remodeling and deacetylase /methyl-CpG-binding protein 1 complex) and are required for efficient cell proliferation. A chromosomal aberration t(12;22)(q24.1;q13.3) involving this gene and the PSAP2 gene results in 22q13.3 deletion syndrome, also known as Phelan-McDermid syndrome. [provided by RefSeq, Oct 2011] (NCBI Entrez Gene Database, 55198)

Genes (5):
- APPL1 (adaptor protein, phosphotyrosine interacting with PH domain and leucine zipper 1)
- APPL2 (adaptor protein, phosphotyrosine interacting with PH domain and leucine zipper 2)
- FSHR (follicle stimulating hormone receptor)
- RAB1A (RAB1A, member RAS oncogene family)
- RAB5A (RAB5A, member RAS oncogene family)
